Organism: Homo sapiens
Source: Enrichr library Rummagene signatures
Set type: gene sets mined from supplementary tables of open-access papers
Resource: https://rummagene.com/

Labelled down (607):
ABCD3, ACP2, ACSL5, ACSM5, ACTA2, ADAMTS18, ADGRA1, ADGRA2, ADGRF5, ADGRG1, ADORA1, ADSS1, AGA, AGPAT4, AGTPBP1, AIF1L, AKAP7, ALAD, ALG5, AMDHD2, AMOTL2, ANKRD9, ANO8, ANP32B, ANXA2,
ANXA2P2, APCDD1, APLNR, APOC1, AQP1, ARC, ARHGAP19, ARHGAP23, ARHGAP36, ARRDC2, ARRDC4, ASL, ASPA, ASS1, ASXL3, ATP10B, ATP6V0E2, B3GAT1, B3GNT7, B3GNT9, BACE1, BAMBI, BARD1, BCAS1, BRINP2,
BST1, BTBD3, BTG2, C1QL1, CA1, CA10, CA14, CA4, CARNS1, CASKIN2, CASTOR1, CATSPERZ, CAVIN1, CBFB, CBLN2, CCDC159, CCDC191, CCDC27, CCK, CCKBR, CCM2L, CCN2, CCNE2, CD163, CD177,
CD38, CD3E, CD93, CDC42BPB, CDC42EP1, CDH13, CDH5, CDK18, CDR2L, CENPB, CERCAM, CES2, CFAP95, CFL2, CH25H, CHADL, CHD5, CHMP6, CIB2, CIRBP, CLDN11, CLEC3B, CLIC4, CMTM5, CNP,
CNTNAP4, COL18A1, COL9A2, COL9A3, COLEC12, COLGALT2, COPZ2, COQ4, CORO1B, COTL1, CPB1, CPNE2, CPS1, CREB5, CREG2, CRHBP, CRISPLD1, CRLF1, CRTAM, CRYL1, CSRP2, CTHRC1, CTNNA3, CTNNBIP1, CTSO,
CTSZ, CXCL1, CXCL2, CXCL3, CXXC5, CYB5R2, CYB5R3, CYS1, DAAM2, DBNL, DDR1, DENND2A, DENND2D, DEPTOR, DNAH17, DNM2, DOLK, DTX4, ECM2, EDN1, EFS, EIF4E, ELAVL4, ELOVL1, ELOVL2,
EML3, EMX1, ENG, ENHO, ENPP6, ENPP7, ENTPD5, EOMES, EPHX2, ERBB3, ERMN, ETNK2, F13A1, FA2H, FABP7, FADS1, FADS2, FAH, FAM107B, FAM124A, FAM13C, FAM162B, FAM167A, FAM177A1, FAM241A,
FDPS, FGF1, FGFBP3, FGFR3, FGGY, FHL2, FIBP, FJX1, FNBP1, FOLH1, FOLH1B, FOS, FOXQ1, FRZB, FUCA1, FXYD6, FXYD6P3, FZD6, G6PC3, GAB2, GAB4, GABBR2, GAL3ST1, GALNT15, GALNT6,
GALNT9, GARNL3, GCOM1, GDA, GGACT, GGT5, GIPC1, GJB1, GLDN, GLIPR2, GNG13, GPD1, GPIHBP1, GPR17, GPR62, GRIK4, GSTM1, GSTM5, GSTZ1, GXYLT2, GYS1, H3-3A, H3-5, HAND2, HAPLN2,
HBB, HBD, HEG1, HERC6, HHATL, HOGA1, HOPX, HOXB1, HOXD1, HP, HPCAL1, HPR, HS3ST2, HYAL2, ICOSLG, ID1, IDH2, IFI27, IFI27L1, IFI27L2, IFI44, IFI44L, IGDCC4, IGFBP2, IGFBP3,
IGFBP4, IGSF8, IL4R, IRX2, IRX3, ISG15, ITGA7, IZUMO4, KANK4, KCNE5, KCNG1, KCNH8, KCNJ6, KCNK10, KCNK12, KCNS1, KDR, KIAA0040, KIF13B, KLF10, KLHL4, KLK6, LBH, LCN12, LCN2,
LFNG, LGALS1, LGALS3BP, LGR5, LGR6, LHPP, LHX8, LIMS2, LIPE, LITAF, LKAAEAR1, LMCD1, LMNA, LMOD1, LOXL1, LPAR1, LRP2, LTF, LURAP1L, MAG, MAK16, MAL, MAMSTR, MAN1C1, MAP1LC3A,
MAP7, MARCKSL1, MBP, MCAM, MCC, MCM7, MCUB, MED29, MEPE, METRN, MGP, MIDN, MOBP, MOG, MVB12A, MYH11, MYH7B, MYL9, MYO15B, MYO1B, MYO1D, MYO5C, MYOM1, MYRF, MYRIP,
MYZAP, NACAD, NAMPT, NCALD, NEK3, NET1, NEUROD1, NEUROD2, NEUROD6, NFIX, NGFR, NINJ2, NIPA1, NIPAL4, NKAIN2, NKAIN4, NKX2-2, NMB, NOC3L, NOL3, NOSTRIN, NOTCH4, NPTXR, NRBP2, NRN1,
NTNG2, NTSR2, NUAK1, NUDT16, NUP54, NWD2, OLIG1, OPALIN, OTX1, OXTR, PACC1, PADI2, PAMR1, PAQR4, PAQR6, PBLD, PCBD2, PCBP4, PCDH19, PCYOX1L, PDE1A, PDE8A, PDGFA, PDIA2, PDLIM1,
PGAP3, PHLDB1, PIRT, PKP4, PLAAT3, PLAT, PLBD2, PLD5, PLEKHG1, PLEKHH1, PLIN1, PLLP, PLXNB3, PLXND1, PMP22, PNKP, PNOC, POLR2M, PPDPF, PPEF1, PPIF, PPL, PPP1R14A, PPP1R15A, PPP2R3A,
PRIMA1, PRKCQ, PRLHR, PRMT6, PRODH, PRR18, PRR5L, PRRG1, PTGER2, PTH1R, PTK2, PTP4A1, PTP4A2, PVALB, PWWP3B, PYCR2, PYROXD1, RAB34, RAB3IL1, RAI14, RAMP2, RAMP3, RASA3, RASAL1, RASGRP3,
RASL12, RASSF2, RASSF4, RBM3, RBM4, RBMX, RBP1, RBP7, RBPMS2, RERGL, RETREG1, RFTN1, RGMA, RGS5, RHBDL2, RHOU, RIPK3, RNASE1, ROBO4, RPH3A, RTKN, RTN4R, RTP4, S100A1, S100A13,
S100A16, S100A8, S100B, S1PR3, SAP18, SATB2, SCD, SDSL, SELE, SELENOS, SEMA3B, SEMA3C, SEMA3G, SEMA4C, SEMA4D, SERINC5, SERPINA3, SERPINF1, SESTD1, SGK2, SH3GL3, SH3PXD2A, SH3TC2, SHISA4, SHISA6,
SHTN1, SLAIN1, SLC10A4, SLC13A3, SLC17A7, SLC20A1, SLC20A2, SLC22A4, SLC24A4, SLC25A13, SLC27A1, SLC29A4, SLC35B2, SLC38A5, SLC44A2, SLC45A3, SLC48A1, SLC5A11, SLC5A4, SLC6A11, SLC6A8, SLCO1A2, SLITRK1, SLX9, SMOC2,
SMPD1, SNCG, SNORC, SNX22, SNX24, SNX30, SNX6, SORBS3, SOX10, SOX7, SOX8, SPACDR, SPATA20, SPCS1, SPRY4, SRBD1, SRCIN1, SRPX, ST18, ST6GALNAC1, STMN4, SUSD5, SUSD6, SYNE3, SYNJ2,
SYPL1, SYTL2, TAFA1, TAGLN, TCERG1L, TCIM, TESK2, TF, TGFB3, TGFBR2, TGM2, THNSL2, TIMP4, TM7SF2, TMBIM1, TMCC3, TMEFF2, TMEM108, TMEM125, TMEM151A, TMEM200A, TMEM204, TMEM61, TMEM63A, TMEM64,
TMEM98, TMTC2, TMTC4, TNC, TNFAIP6, TNFRSF21, TNS1, TNS2, TOX3, TP53INP2, TPPP3, TRAK2, TRAM1L1, TRAPPC2L, TRIB2, TRIM41, TSPAN15, TSPAN8, TSR2, TST, TTYH1, TTYH2, TUBB4A, TUBB6, TXNIP,
TYMS, UBE2Q2, UCP2, USH1C, USP13, VAMP3, VASH1, VCAM1, VEGFC, VIP, VPS4B, VRK2, VSNL1, VWF, WDR86, WFDC1, WIPF1, XPC, YIF1A, ZBED3, ZBTB8A, ZCCHC24, ZDHHC9, ZEB2, ZFP36L2,
ZFPM2, ZFYVE16, ZIC1, ZIC2, ZNF185, ZNF488, ZNF536

Gene list: PMC4149353-pone.0102909.s002.xlsx-Striatum PD DOWN-Symbol
Study: PMC4149353
